Castanea crenata: curated Gene Ontology annotations
Source: UniProt-GOA
Evidence codes: IDA direct assay; IEP expression pattern; ISS sequence or structural similarity

extracellular region (cellular component, GO:0005576)
- GNK2L (Antimicrobial ginkbilobin-2-like protein): located in, ISS

defense response to oomycetes (biological process, GO:0002229)
- GNK2L: involved in, IDA; involved in, IDA PMID:35161285

heterophilic cell-cell adhesion (biological process, GO:0007157)
- P82859 (Agglutinin): involved in, IDA PMID:9779592

positive regulation of mitotic nuclear division (biological process, GO:0045840)
- P82859: involved in, IDA PMID:9779592

response to oomycetes (biological process, GO:0002239)
- GNK2L: involved in, IEP PMID:28443110

D-glucose binding (molecular function, GO:0005536)
- P82859: enables, IDA PMID:9779592

D-mannose binding (molecular function, GO:0005537)
- P82859: enables, IDA PMID:9779592

cell adhesion molecule binding (molecular function, GO:0050839)
- P82859: enables, IDA PMID:9779592

oligosaccharide binding (molecular function, GO:0070492)
- P82859: enables, IDA PMID:18266762

polysaccharide binding (molecular function, GO:0030247)
- P82859: enables, IDA PMID:18266762
